Disease: Long hallux
Species: Homo sapiens
Database: DisGeNET, all sources
UMLS: C1864375
Class: Finding

Score 0.1 to 0.3 (7):
FLI1, NPR2, PRKAR1A, SMS, FIBP, GNE, SCARF2
